Organism: Bos taurus
Source: Gene Ontology annotations
Aspect: molecular function
Evidence codes: IEA electronic annotation

Genes annotated directly (1):
- AKR1B1 (aldo-keto reductase family 1, member B1 (aldose reductase)): enables, IEA

GO term: L-arabinose reductase (NADPH) activity
Catalysis of the reaction: L-arabitol + NADP+ = L-arabinose + NADPH + H+.
Identifier: GO:0032867
Synonyms: L-arabinose:NADP reductase activity
Parent terms: is a aldose reductase (NADPH) activity
